# Mllt3 (myeloid/lymphoid or mixed-lineage leukemia; translocated to, 3)

Organism: Mus musculus
Source: TFLink, small-scale evidence

Targets (2):
- Hoxd4 (homeobox D4): inferred by curator [TRRUST]; PMID 12242306, 29087512
- Scnn1a (sodium channel, nonvoltage-gated 1 alpha): inferred by curator [TRRUST]; PMID 19473990, 29087512, 17332896
